osteosarcoma
Homo sapiens, Harmonizome dataset GeneRIF Biological Term Annotations

A sarcoma originating in bone-forming cells, affecting the ends of long bones. It is the most common and most malignant of sarcomas of the bones, and occurs chiefly among 10- to 25-year-old youths. (From Stedman, 25th ed). A malignant mesenchymal tumor arising from the bone.|A usually aggressive malignant bone-forming mesenchymal tumor, predominantly affecting adolescents and young adults. It usually involves bones and less frequently extraosseous sites. It often involves the long bones (particularly distal femur, proximal tibia, and proximal humerus). Pain with or without a palpable mass is the most frequent clinical symptom. It may spread to other anatomic sites, particularly the lungs. (Experimental Factor Ontology, EFO_0000637)

Set type: biological term
Association: gene-biological term associations from literature-supported statements describing functions of genes
Measurement: association by literature curation

Genes (417):
MIR218-1, IDH2, VCP, PTK2, FDPS, FAS, CDKN2A, PTGS2, PRAME, MIR20A, ROR2, PKD1, AGPAT2, MIR335, SYK, SNAI1, FOLR1, MAPK14, CD44, NOTCH1, HLA-A, CDK4, CYP3A4, BMP2, ADAM10,
BIRC7, IGF1R, CDH11, MIR376C, DKK3, MMP13, IL6, CASP3, WWOX, COL18A1, MIR199A2, HSD11B2, RXRA, RELA, MIR17HG, HSP90B1, CXCL12, CCN2, MT2A, KLRK1, ZNF395, CSK, CXCR4, SPRY2, MIR34C,
MSH6, RAF1, CAMK2A, AKT1, MEN1, MIR29A, MIR16-1, IL1RN, PGF, OSM, PTEN, NEWENTRY, NR1I2, CXCL8, ACKR3, SIX1, LOXL1, IGF1, RPL7A, GDF2, GADD45A, MIR802, TRABD2B, BUB3, CDKN1A,
LZTS1, TIMP1, GAK, KIT, EGFR, LGR4, MET, CRADD, TERT, SDC4, EDN1, HAS2, CENPA, MIR221, S100A4, SUMO1, PIK3CA, IGF2R, SASH1, DKC1, SPP1, TRIM22, LOX, TP53, CDH5,
CD36, CD24, GLI2, MED19, TNF, ICMT, BGLAP, DNASE1L3, CAV1, OXT, GSTM1, RLN2, ESR2, MIR15A, CRIP1, MIR133B, LPAR1, ECT2, MAPK8, ERBB4, TGFBR1, CDKN2B, ITGA2, MICB, H2AZ1,
HMGB1, SIRT1, CTSB, BRD7, GAS6, BAG6, VDR, MSH2, POSTN, HIF1A, KLF6, TOP1, EPHA2, ABCA5, SLC19A1, MIR132, TNFRSF11B, PHB1, MMP14, MICA, LPAR3, RECQL5, FN1, ITGA6, PRKCI,
MIR199B, CGB3, IGFBP3, BAX, MIR126, ANXA2, FGF2, BCL2, LUM, FASLG, RUNX2, MDM2, CIP2A, RASGRF1, CDH1, LSAMP, USP1, GSK3B, TWIST1, GSTP1, CDKN1B, TMSB4X, AURKA, CD86, IFT38,
WRN, TACR1, MIR320A, MAP2K2, IL12B, ATR, RAPH1, PRDM2, PDGFA, RECQL4, CD34, ATG7, ILK, JUN, SQSTM1, TRAF6, PHLDA2, FHL2, KCNH1, ITGB1, SNAI2, RB1, MAD2L1, RPS3, SIRT7,
MVP, IL27, DKK1, MIR181A2, YY1, GSTM3, PTH1R, MT-ATP6, VEGFA, UCHL1, CTTN, MIR210, ITGA4, AHSG, SLC2A1, ERCC2, MTA1, PXN, MIR100, URGCP, CBX3, MMS19, BCL2L1, CTNNB1, CDK11B,
CBL, KLF8, COL1A1, ATM, LEP, EFNB1, ITGB3, FOLH1, MIR34A, IGF2, EZH2, IMPDH2, GSTT1, CCR5, ROCK1, DMP1, SMURF2, MIR145, MIR214, MIR26A1, CCNE1, MYC, MTDH, MIR17, HPSE,
EIF4E, EFNA4, TP63, MIR223, CCN4, THBS1, YAP1, HSD11B1, MIR32, CCL5, MIR143, RARA, ITGA3, TNFRSF10B, ASS1, PDGFRA, MIR9-1, MAPK3, MACC1, MIR206, MIR155, RAD51, MAP2K1, NPRL2, BECN1,
ITGB4, DYRK1B, MTHFR, PIN1, SMAD4, CASP8, CADM1, CD99, ALPP, DHFR, TP73, MIR141, ADM, TRPS1, ERBB2, ABCC3, MAP2K4, ADAM8, WNT5A, FASN, SMO, LGALS1, MIR33A, IL11RA, COPS3,
HSPA4, CCN1, MIR142, TNC, RPS6KB1, ERCC5, NFKB1, PLK1, CDH2, PLXDC1, EFNA1, ICAM1, ING1, S100A6, ABCB1, SOX9, EIF2AK2, PDPN, TUT1, NELL1, MGMT, ANXA5, CD276, CD40LG, ITGAV,
MIR199A1, VASP, SMAD2, ACTA2, DCN, RBM14, BMI1, PTCD3, WIF1, TNFRSF11A, PHC3, FTL, FBN1, FAP, SPRY4, GSN, MKI67, CCN3, MTNR1A, TNFSF11, BID, MIR183, DUSP1, PRKCG, MIR21,
GNL3, SDC2, MTOR, ROCK2, NOB1, CCND1, FBXW7, CHEK1, MIR93, NRP1, TUG1, PIGR, TGFBI, MIR451A, CD9, FGFR2, ZEB1, SORBS2, MMP2, PRDX2, NDRG1, MAPK1, CTLA4, BCL6, SMAD1,
MIR181A1, ARHGAP35, IGF2BP3, PSMD10, IDH1, MIR22, ERBB3, NPM1, LGALS3, EZR, KISS1, TCF7, PON1, TGFA, ESR1, RHOA, NF2, HMGN5, XPO1, BAMBI, RECK, MAPK7, PRKCA, TOPORS, LRP5,
HGF, AXL, RLN1, WNT10B, TPP1, MMP9, LDHB, APEX1, SERPINF1, CDC5L, SOST, TGFB1, STAT3, MIR340, CFLAR, MAP3K5, IGFBP5
